microRNA set: NONHSAG048044
Species: Homo sapiens
Database: miEAA, NPInter mature

microRNAs (2):
- hsa-miR-376a-3p
- hsa-miR-376b-3p
